Organism: Homo sapiens
Source: miEAA, miRTarBase mature

microRNAs (37):
- hsa-miR-129-5p
- hsa-miR-1303
- hsa-miR-1827
- hsa-miR-1910-3p
- hsa-miR-26b-5p
- hsa-miR-29a-3p
- hsa-miR-29b-3p
- hsa-miR-29c-3p
- hsa-miR-3189-3p
- hsa-miR-335-3p
- hsa-miR-3612
- hsa-miR-3680-3p
- hsa-miR-3945
- hsa-miR-4253
- hsa-miR-4327
- hsa-miR-4424
- hsa-miR-450b-5p
- hsa-miR-4537
- hsa-miR-4539
- hsa-miR-455-3p
- hsa-miR-4695-5p
- hsa-miR-4724-5p
- hsa-miR-507
- hsa-miR-526b-5p
- hsa-miR-557
- hsa-miR-5584-3p
- hsa-miR-5682
- hsa-miR-635
- hsa-miR-6499-3p
- hsa-miR-650
- hsa-miR-6511a-5p
- hsa-miR-6516-5p
- hsa-miR-665
- hsa-miR-6774-5p
- hsa-miR-6840-3p
- hsa-miR-6862-5p
- hsa-miR-6871-3p

microRNA set: SLC30A10
